endopeptidase inhibitor activity (GO:0004866)
Danio rerio, FishEnrichr library GO Molecular Function 2018

Set type: genes annotated to a Gene Ontology molecular function

Genes (46):
agt ahsga ahsgb birc6 cst14a cst14b fetub kng1 pcsk1nl serpina1 serpina10a serpina1l serpina7 serpinb1 serpinb1l1 serpinb1l2 serpinb1l3 serpinb1l4 serpinc1 serpind1 serpine1 serpine2 serpine3 serpinf1 serpinf2a
serpinf2b serping1 serpinh1a serpinh1b serpinh2 serpini1 si:ch1073-416d2 si:ch211-186e20 si:ch211-262h13 si:ch211-284e20 si:dkeyp-73b11 spint2 tfpi2 tfpia tfpil timp2a timp2b timp4 ube2z zgc:173729 zgc:174259
